UTP:glucose-1-phosphate uridylyltransferase activity
Homo sapiens, Gene Ontology annotations

Catalysis of the reaction: alpha-D-glucose 1-phosphate + UTP = diphosphate + UDP-D-glucose.

Identifier: GO:0003983
Parent terms: is a UTP-monosaccharide-1-phosphate uridylyltransferase activity
Aspect: molecular function
Evidence codes: IBA biological aspect of ancestor; IDA direct assay; IEA electronic annotation; IMP mutant phenotype; TAS traceable author statement

Genes annotated directly (1):
- UGP2 (UDP-glucose pyrophosphorylase 2): enables, IDA PMID:22132858; IDA PMID:31820119; IMP PMID:31820119; TAS PMID:8354390; 3 more
